Organism: Mus musculus
Source: miEAA, NPInter mature

microRNAs (18):
- mmu-miR-693-3p
- mmu-miR-302c-3p
- mmu-miR-582-3p
- mmu-miR-574-3p
- mmu-miR-678
- mmu-miR-466i-3p
- mmu-miR-1b-5p
- mmu-miR-362-3p
- mmu-miR-345-3p
- mmu-miR-1969
- mmu-miR-342-3p
- mmu-miR-377-3p
- mmu-miR-450b-3p
- mmu-miR-329-3p
- mmu-miR-692
- mmu-miR-742-3p
- mmu-miR-468-3p
- mmu-miR-218-1-3p

microRNA set: Gripap1
